Organism: Mus musculus
Source: MSigDB 2026.2.Mm, Mammalian Phenotype Ontology

Members (10):
Arsa Ehd1 Elmo1 Katnb1 Mertk Mex3b Osbp2 Rsph1 Tsga8 Xkr8

Gene set: MP_ABNORMAL_SERTOLI_CELL_PHAGOCYTOSIS
altered ability of the Sertoli cells to endocytose and degrade the apoptotic spermatogenic cells and residual bodies (shed cytoplasts) during the maturation phase of spermiogenesis; normally, greater than 50 per cent of differentiating spermatogenic cells undergo apoptosis before maturing into spermatozoa, and these cells are selectively and rapidly eliminated through phagocytosis by Sertoli cells
Exact source: MP:0009851
